# ovarian follicle development

Organism: Danio rerio
Source: Gene Ontology annotations
Aspect: biological process
Evidence codes: IEP expression pattern; IMP mutant phenotype

The process whose specific outcome is the progression of the ovarian follicle over time, from its formation to the mature structure.

Genes annotated directly (2):
- fshb (follicle stimulating hormone subunit beta): acts upstream of or within, IMP PMID:25396299; IMP PMID:26452104
- pla2g4aa (phospholipase A2, group IVAa (cytosolic, calcium-dependent)): acts upstream of or within, IEP PMID:19551897

Identifier: GO:0001541
Parent terms: is a animal gross anatomical part developmental process; part of female gonad development
